hepatic primordium
Mus musculus, Alliance of Genome Resources curated wild-type expression

Identifier: EMAPA:16847
Parent terms: part of foregut-midgut junction
Child terms with annotated genes: hepatic primordium parenchyma (6)
Aspect: anatomical structure

Genes expressed here (153):
- Abca1: (TS17, RNA in situ) PMID:8617198
- Afp: (TS15, RNA in situ) PMID:11430694; (TS17, immunohistochemistry) PMID:21216305; 1 more
- Ahcy: (TS14, RT-PCR) PMID:34702858
- Akr1c19: (TS15, RNA in situ) PMID:21362171
- Alb: (TS15, RNA in situ) PMID:23951403; (TS15, RNA in situ) PMID:17070019
- Aldh7a1: (TS14, RT-PCR) PMID:34702858
- Alx3: (TS15, RNA in situ) PMID:20059953
- Apoe: (TS15, RNA in situ) PMID:21362171
- Arnt: (TS15, RNA in situ) PMID:9545558
- Bcar1: (TS17, immunohistochemistry) PMID:20623582
- Bex1: (TS15, RNA in situ) PMID:24390927; (TS17, RNA in situ) PMID:24390927
- Bhmt: (TS14, RT-PCR) PMID:34702858
- Bhmt2: (TS14, RT-PCR) PMID:34702858
- Bmp2: (TS14, RNA in situ) PMID:19393343
- Bmp4: (TS14, RNA in situ) PMID:19393343
- Bmpr1b (bone morphogenetic protein receptor, type 1B): (TS14, RNA in situ) PMID:19393343
- Bmpr2: (TS15, RNA in situ) PMID:19393343
- Bnc1: (TS15, RNA in situ) PMID:20059953
- Cbs (cystathionine beta-synthase): (TS14, RT-PCR) PMID:34702858
- Cdc45: (TS15, RNA in situ) PMID:10051334
- Cdh1: (TS15, RT-PCR) PMID:17936262
- Cdh5: (TS15, immunohistochemistry) PMID:21932312
- Cenpu: (TS15, RNA in situ) PMID:23724000
- Chdh: (TS14, RT-PCR) PMID:34702858
- Chka: (TS14, RT-PCR) PMID:34702858
- Chkb: (TS14, RT-PCR) PMID:34702858
- Chpt1: (TS14, RT-PCR) PMID:34702858
- Cnbp: (TS15, RNA in situ)
- Cobl: (TS15, RNA in situ) PMID:7586755; (TS15, knock-in reporter) PMID:7586755
- Creb3l3: (TS15, RNA in situ) PMID:18704925; (TS17, RNA in situ) PMID:18704925
- Ctnnb1 (catenin beta 1): (TS15, immunohistochemistry) PMID:16364283
- Cyp26a1: (TS14, immunohistochemistry) PMID:27904043
- Cyp2r1: (TS14, immunohistochemistry) PMID:27904043
- Dgkq: (TS17, immunohistochemistry) PMID:24079595
- Dlk1: (TS14, immunohistochemistry) PMID:27904043
- Dmbt1: (TS15, knock-in reporter) PMID:15452149
- Dmgdh: (TS14, RT-PCR) PMID:34702858
- Dusp9 (dual specificity phosphatase 9): (TS14, RNA in situ) PMID:11988087; (TS15, RNA in situ) PMID:11988087; 1 more
- Emcn: (TS14, immunohistochemistry) PMID:39047116; (TS15, immunohistochemistry) PMID:39047116
- Epcam: (TS15, immunohistochemistry) PMID:19527784; (TS17, immunohistochemistry) PMID:19527784
- Epo: (TS15, RT-PCR) PMID:24309470
- Eppk1: (TS17, immunohistochemistry) PMID:21216305
- Erg: (TS14, immunohistochemistry) PMID:21932312; (TS15, immunohistochemistry) PMID:21932312
- F3: (TS15, immunohistochemistry) PMID:8686734
- Fah (fumarylacetoacetate hydrolase): (TS15, RNA in situ) PMID:20059953
- Fgfr1: (TS14, RNA in situ) PMID:25302779
- Fgfr2: (TS14, RNA in situ) PMID:25302779
- Fgfr4: (TS14, RNA in situ) PMID:25302779
- Flrt3: (TS15, knock-in reporter) PMID:18448090
- Foxa1: (TS15, RNA in situ) PMID:8306889; (TS15, RNA in situ) PMID:8187630; 2 more
- Foxa2: (TS14, immunohistochemistry) PMID:20108349; (TS17, immunohistochemistry) PMID:15567715; 7 more
- Gamt: (TS14, RT-PCR) PMID:34702858
- Gata1: (TS17, RNA in situ) PMID:15261829
- Gata3: (TS16, RNA in situ) PMID:10631184
- Gata4: (TS17, immunohistochemistry) PMID:36028102
- Gata5: (TS15, RNA in situ) PMID:20059953
- Gata6: (TS14, immunohistochemistry) PMID:17936262; (TS15, RNA in situ) PMID:15767668; 2 more
- Gnmt (glycine N-methyltransferase): (TS14, RT-PCR) PMID:34702858
- Got2: (TS15, RNA in situ)
- Gp5: (TS15, immunohistochemistry) PMID:25995324
- Hacd1: (TS17, RNA in situ) PMID:10644438
- Hand1: (TS15, RNA in situ) PMID:20059953; (TS15, RNA in situ) PMID:24146773
- Hemgn: (TS17, RNA in situ) PMID:11404085
- Hhex: (TS16, RNA in situ) PMID:9599004; (TS15, knock-in reporter) PMID:16364283; 7 more
- Hif1a: (TS15, RNA in situ) PMID:9545558
- Hivep2: (TS15, RNA in situ) PMID:20059953
- Hnf1b: (TS15, RT-PCR) PMID:17936262
- Hnf4a: (TS14, RNA in situ) PMID:25302779; (TS14, RNA in situ) PMID:7873404; 14 more
- Hs6st1: (TS15, RNA in situ) PMID:15499561
- Hs6st2: (TS15, RNA in situ) PMID:15499561
- Ibsp: (TS15, RT-PCR) PMID:17936262
- Ifrd2: (TS17, RNA in situ) PMID:9722946
- Igfbp4: (TS15, RNA in situ) PMID:18528331
- Itga2b: (TS15, immunohistochemistry) PMID:25995324
- Itga7: (TS15, RNA in situ) PMID:9019241
- Kdr: (TS15, immunohistochemistry) PMID:21932312; (TS16, immunohistochemistry) PMID:17626278
- Lingo1: (TS17, RNA in situ) PMID:18297755
- Lmbrd1: (TS14, RT-PCR) PMID:34702858
- Mat1a: (TS14, RT-PCR) PMID:34702858
- Mat2a: (TS14, RT-PCR) PMID:34702858
- Mat2b: (TS14, RT-PCR) PMID:34702858
- Mir503hg (Mir503, Mir351, and Mir322 host gene): (TS15, RT-PCR) PMID:36929003
- Mmachc: (TS14, RT-PCR) PMID:34702858
- Mmadhc: (TS14, RT-PCR) PMID:34702858
- Mpzl2: (TS16, RNA in situ) PMID:17362876
- Mthfd1: (TS14, RT-PCR) PMID:34702858
- Mthfd1l: (TS14, RT-PCR) PMID:34702858
- Mthfd2: (TS14, RT-PCR) PMID:34702858
- Mthfr: (TS14, RT-PCR) PMID:34702858
- Mtr: (TS14, RT-PCR) PMID:34702858
- Mtrr: (TS14, RT-PCR) PMID:34702858
- Mycn: (TS15, knock-in reporter) PMID:24397388
- Nf1: (TS16, immunohistochemistry) PMID:8314000
- Nfatc1: (TS15, RNA in situ) PMID:20059953
- Nog: (TS14, RNA in situ) PMID:19393343
- Notch1: (TS15, immunohistochemistry) PMID:17685488; (TS17, immunohistochemistry) PMID:17685488
- Nr1h4: (TS15, RNA in situ) PMID:24146773
- Nr2f2: (TS15, RNA in situ) PMID:24146773; (TS15, RNA in situ) PMID:20059953
- Nr5a2: (TS15, RNA in situ) PMID:12972592
- Nrdc: (TS17, RNA in situ) PMID:9479496
- Onecut1: (TS15, RNA in situ) PMID:9441665; (TS14, immunohistochemistry) PMID:12781686; 1 more
- Onecut2 (one cut domain, family member 2): (TS14, knock-in reporter) PMID:17936262; (TS15, knock-in reporter) PMID:17936262; 1 more
- Pcyt1a: (TS14, RT-PCR) PMID:34702858
- Pcyt2: (TS14, RT-PCR) PMID:34702858
- Pdlim1: (TS15, RNA in situ) PMID:20059953; (TS15, RNA in situ) PMID:24146773
- Pecam1: (TS15, immunohistochemistry) PMID:21932312; (TS14, immunohistochemistry) PMID:21932312
- Peg3: (TS15, RNA in situ) PMID:24146773; (TS15, RNA in situ) PMID:20059953
- Pemt (phosphatidylethanolamine N-methyltransferase): (TS14, RT-PCR) PMID:34702858
- Pgm1 (phosphoglucomutase 1): (TS15, RNA in situ)
- Pknox1: (TS17, immunohistochemistry) PMID:10381567
- Plagl1: (TS15, RNA in situ) PMID:10757814; (TS15, RNA in situ) PMID:11578877
- Plagl2: (TS17, RNA in situ) PMID:16193498; (TS15, RNA in situ) PMID:16193498
- Plpp3: (TS14, knock-in reporter) PMID:19123136
- Prox1: (TS15, knock-in reporter) PMID:12351178; (TS15, RT-PCR) PMID:17936262; 7 more
- Ptpn12: (TS14, RNA in situ) PMID:17070019
- Pyy: (TS15, RNA in situ) PMID:20153842
- Rara: (TS14, RNA in situ) PMID:36028102; (TS15, RNA in situ) PMID:36028102
- Rarb: (TS14, RNA in situ) PMID:36028102
- Rbm47: (TS15, RNA in situ) PMID:24916387
- Rbp4: (TS17, RNA in situ) PMID:12663486
- Rdh10: (TS15, RNA in situ) PMID:36028102; (TS14, RNA in situ) PMID:36028102
- Reln: (TS15, RNA in situ) PMID:9337136
- Runx1: (TS15, knock-in reporter) PMID:17377529
- Rxra: (TS15, RNA in situ) PMID:36028102; (TS14, RNA in situ) PMID:36028102
- Samd1: (TS17, RT-PCR) PMID:36810619
- Sardh: (TS14, RT-PCR) PMID:34702858
- Scpep1: (TS15, immunohistochemistry) PMID:16461364
- Scrib: (TS17, RNA in situ) PMID:12499390
- Sfrp5: (TS15, RNA in situ) PMID:19382941
- Shisa3: (TS16, RNA in situ) PMID:17481602
- Shmt1: (TS14, RT-PCR) PMID:34702858
- Shmt2: (TS14, RT-PCR) PMID:34702858
- Skil: (TS15, RNA in situ) PMID:20059953
- Smad6: (TS15, RNA in situ) PMID:20059953
- Smarca4: (TS15, RNA in situ) PMID:24146773; (TS15, RNA in situ) PMID:20059953
- Snai3: (TS15, RNA in situ) PMID:20059953
- Spp1: (TS14, RT-PCR) PMID:17936262
- Stab2: (TS16, RNA in situ) PMID:15907457; (TS16, immunohistochemistry) PMID:17626278
- Tal1 (T cell acute lymphocytic leukemia 1): (TS15, immunohistochemistry) PMID:8118024
- Tgfb1: (TS17, RNA in situ) PMID:2015789
- Thbs4 (thrombospondin 4): (TS14, RT-PCR) PMID:17936262
- Timeless: (TS15, RNA in situ) PMID:10963667
- Tjp1: (TS15, immunohistochemistry) PMID:16364283
- Tle5 (TLE family member 5, transcriptional modulator): (TS15, RNA in situ) PMID:24146773; (TS15, RNA in situ) PMID:8369224; 1 more
- Tll1: (TS17, RNA in situ) PMID:10331975
- Tmed2: (TS15, RNA in situ) PMID:20178780
- Tns1: (TS16, RNA in situ) PMID:9087448
- Tsc1: (TS15, northern) PMID:11438694
- Ttr: (TS16, RNA in situ) PMID:3690669
- Vasn: (TS17, knock-in reporter) PMID:22426063
- Vtn: (TS15, RT-PCR) PMID:17936262; (TS17, RNA in situ) PMID:7544171
- Zbtb9: (TS15, RNA in situ) PMID:20059953
- Zfp108: (TS15, RNA in situ) PMID:20059953

Further genes annotated to more specific terms (1):
- Lyve1 (lymphatic vessel endothelial hyaluronan receptor 1)
